Organism: Canis lupus familiaris
Source: Gene Ontology annotations
Aspect: biological process
Evidence codes: IBA biological aspect of ancestor; IEA electronic annotation

Genes annotated directly (2):
- NARS1: involved in, IEA; IBA
- NARS2: involved in, IEA; IBA

Further genes annotated to more specific terms (1):
DARS2

GO term: asparaginyl-tRNA aminoacylation
The process of coupling asparagine to asparaginyl-tRNA, catalyzed by asparaginyl-tRNA synthetase. The asparaginyl-tRNA synthetase is a class-II synthetase. The activated amino acid is transferred to the 3'-OH group of an asparagine-accetping tRNA.
Identifier: GO:0006421
Parent terms: is a tRNA aminoacylation for protein translation
Child terms with annotated genes: mitochondrial asparaginyl-tRNA aminoacylation (1)
